RYBP (Homo sapiens): relations recorded in curated interaction databases

RYBP interacts with A2M (IntAct/BioGRID) [PMID 34316702]; AAK1 (IntAct) [PMID 34316702]; AARS1 (IntAct/BioGRID) [PMID 34316702]; ABCD3 (IntAct) [PMID 34316702]; ABCE1 (IntAct) [PMID 34316702]; ABCF1 (IntAct) [PMID 34316702]; ABL1 (BioGRID) [PMID 8943360]; ACADM (IntAct/BioGRID) [PMID 34316702]; ACLY (IntAct) [PMID 34316702]; ACOT9 (IntAct) [PMID 34316702]; ACSL4 (IntAct) [PMID 34316702]; ACTN1 (IntAct) [PMID 34316702]; AFG2A (IntAct/BioGRID) [PMID 34316702]; AGAP3 (IntAct) [PMID 34316702]; AGBL5 (IntAct/BioGRID) [PMID 24981860]; AGK (IntAct/BioGRID) [PMID 34316702]; AGTRAP (IntAct/BioGRID) [PMID 34316702]; AIFM1 (IntAct) [PMID 34316702]; AKAP9 (IntAct/BioGRID) [PMID 34316702]; ANK2 (IntAct) [PMID 34316702]; ANKRD28 (IntAct) [PMID 34316702]; ANKRD44 (IntAct) [PMID 34316702]; AP3B1 (IntAct/BioGRID) [PMID 34316702]; AP3D1 (IntAct/BioGRID) [PMID 34316702]; AP3M1 (IntAct/BioGRID) [PMID 34316702].
RYBP interacts with AP3S1 (IntAct/BioGRID) [PMID 34316702]; APOB (IntAct) [PMID 34316702]; ARF5 (IntAct) [PMID 34316702]; ARHGAP18 (BioGRID) [PMID 33961781]; ARHGEF40 (IntAct) [PMID 34316702]; ARL1 (IntAct) [PMID 34316702]; ARL6IP4 (IntAct) [PMID 34316702]; ARMCX3 (IntAct) [PMID 34316702]; ASPH (IntAct) [PMID 34316702]; ATAD3B (IntAct) [PMID 34316702]; ATF1 (IntAct) [PMID 34316702]; ATF7IP (IntAct/BioGRID) [PMID 26186194, 28514442, 33961781]; ATG3 (IntAct/BioGRID) [PMID 34316702]; ATG7 (IntAct/BioGRID) [PMID 34316702]; ATN1 (DIP) [PMID 25519132]; ATP2A2 (IntAct) [PMID 34316702]; ATP5MK (IntAct) [PMID 34316702]; ATP5PB (IntAct) [PMID 34316702]; ATXN1 (IntAct) [PMID 32814053]; ATXN7 (IntAct/BioGRID) [PMID 24981860]; AUTS2 (IntAct/DIP/BioGRID) [PMID 25519132, 26186194, 27705803, 28514442, 33961781]; BANP (IntAct/BioGRID) [PMID 32296183]; BCOR (IntAct/BioGRID) [PMID 16943429, 22325352, 24981860, 26186194, 26687479, 27505670 and 4 more]; BCORL1 (IntAct/BioGRID) [PMID 22325352, 24981860, 26186194, 27705803, 28514442, 33961781]; BMI1 (IntAct/BioGRID) [PMID 20601937, 22325352, 24457600, 24981860, 26186194, 27705803 and 3 more].
RYBP interacts with BNIP3 (IntAct) [PMID 34316702]; BRD2 (BioGRID) [PMID 36736316]; BRK1 (IntAct) [PMID 32814053]; BTAF1 (BioGRID) [PMID 34316702]; BTBD10 (IntAct/BioGRID) [PMID 34316702]; BTF3L4 (BioGRID) [PMID 33961781]; C2CD3 (IntAct) [PMID 34316702]; C3 (IntAct) [PMID 34316702]; C4A (IntAct/BioGRID) [PMID 34316702]; C5 (IntAct/BioGRID) [PMID 34316702]; C6 (IntAct/BioGRID) [PMID 34316702]; C7orf50 (IntAct) [PMID 34316702]; C8orf33 (IntAct) [PMID 34316702]; CACNA2D1 (IntAct) [PMID 34316702]; CALD1 (IntAct) [PMID 34316702]; CALU (IntAct) [PMID 34316702]; CAND1 (IntAct) [PMID 34316702]; CANX (IntAct/BioGRID) [PMID 34316702]; CAPRIN1 (IntAct) [PMID 34316702]; CASP10 (BioGRID/HPRD) [PMID 11395500]; CASP8 (BioGRID/HPRD) [PMID 11395500, 27989698]; CBX1 (IntAct/BioGRID) [PMID 27705803]; CBX2 (BioGRID/HPRD) [PMID 10369680, 24981860]; CBX3 (IntAct/BioGRID) [PMID 22325352, 24981860, 27705803, 33961781, 34316702]; CBX4 (BioGRID) [PMID 24981860].
RYBP interacts with CBX6 (BioGRID) [PMID 24981860]; CBX8 (BioGRID) [PMID 24981860, 34316702]; CCDC124 (IntAct) [PMID 34316702]; CCDC14 (IntAct) [PMID 34316702]; CCDC61 (IntAct) [PMID 34316702]; CCDC88A (IntAct) [PMID 34316702]; CCHCR1 (IntAct) [PMID 34316702]; CCP110 (IntAct/BioGRID) [PMID 34316702]; CCT2 (IntAct) [PMID 34316702]; CCT5 (IntAct) [PMID 34316702]; CCT6A (IntAct) [PMID 34316702]; CDC42BPA (IntAct) [PMID 34316702]; CDC42BPB (IntAct) [PMID 34316702]; CDH2 (IntAct) [PMID 34316702]; CDK5RAP2 (IntAct) [PMID 34316702]; CEP131 (IntAct) [PMID 34316702]; CEP20 (IntAct) [PMID 34316702]; CEP97 (IntAct/BioGRID) [PMID 34316702]; CETN2 (IntAct/BioGRID) [PMID 34316702]; CFL2 (IntAct) [PMID 34316702]; CGNL1 (IntAct) [PMID 34316702]; CHD4 (IntAct) [PMID 34316702]; CHMP2A (IntAct) [PMID 34316702]; CHTOP (IntAct) [PMID 34316702]; CIRBP (IntAct) [PMID 34316702].
RYBP interacts with CIT (IntAct) [PMID 34316702]; CLASP2 (IntAct) [PMID 34316702]; CLCN7 (IntAct) [PMID 34316702]; CLIP2 (IntAct) [PMID 34316702]; CLU (IntAct) [PMID 34316702]; CMAS (IntAct) [PMID 34316702]; CMC2 (BioGRID) [PMID 34316702]; COMT (IntAct) [PMID 32814053]; COPG1 (IntAct) [PMID 34316702]; COQ6 (IntAct) [PMID 34316702]; CORO1B (IntAct) [PMID 34316702]; COX4I1 (IntAct) [PMID 34316702]; CPSF7 (IntAct) [PMID 34316702]; CPT1A (IntAct) [PMID 34316702]; CRCP (IntAct/BioGRID) [PMID 34316702]; CRIP2 (IntAct) [PMID 34316702]; CRK (IntAct/BioGRID) [PMID 25814554]; CROCC (IntAct) [PMID 34316702]; CRYAA (IntAct) [PMID 32814053]; CSDE1 (IntAct) [PMID 34316702]; CSNK1D (IntAct) [PMID 34316702]; CSNK2A1 (IntAct/DIP/BioGRID) [PMID 22325352, 24981860, 25519132, 26186194, 27705803, 28514442 and 4 more]; CSNK2A2 (IntAct/DIP/BioGRID) [PMID 22325352, 23455922, 24981860, 25519132, 26186194, 27705803 and 6 more]; CSNK2B (IntAct/DIP/BioGRID) [PMID 22325352, 24981860, 25519132, 26186194, 27705803, 28514442 and 3 more]; CTNND1 (IntAct) [PMID 34316702].
RYBP interacts with CYC1 (IntAct/BioGRID) [PMID 34316702]; DARS1 (IntAct) [PMID 34316702]; DCAF7 (IntAct/DIP/BioGRID) [PMID 24981860, 25519132, 27705803, 28514442, 33961781, 34316702]; DCTN1 (IntAct) [PMID 32814053, 34316702]; DCTN3 (IntAct) [PMID 34316702]; DDB1 (IntAct/BioGRID) [PMID 34316702]; DDX1 (IntAct) [PMID 34316702]; DDX17 (IntAct) [PMID 34316702]; DDX18 (IntAct) [PMID 34316702]; DDX21 (IntAct) [PMID 34316702]; DDX23 (IntAct) [PMID 34316702]; DDX27 (IntAct) [PMID 34316702]; DDX39A (IntAct) [PMID 34316702]; DDX3Y (IntAct) [PMID 34316702]; DDX5 (BioGRID) [PMID 28111200]; DDX50 (IntAct) [PMID 34316702]; DENND4C (IntAct) [PMID 34316702]; DHX15 (IntAct) [PMID 34316702]; DHX36 (IntAct) [PMID 34316702]; DHX57 (IntAct) [PMID 34316702]; DIP2B (IntAct/BioGRID) [PMID 34316702]; DIPK2A (IntAct) [PMID 34316702]; DLG5 (IntAct) [PMID 34316702]; DLX2 (IntAct) [PMID 34316702]; DMPK (IntAct) [PMID 34316702].
RYBP interacts with DMWD (IntAct) [PMID 32814053]; DMXL1 (IntAct/BioGRID) [PMID 34316702]; DNAH8 (IntAct) [PMID 34316702]; DNAJB11 (IntAct) [PMID 34316702]; DNAJB6 (IntAct/BioGRID) [PMID 34316702]; DNAJC13 (IntAct) [PMID 34316702]; DNAJC16 (IntAct) [PMID 34316702]; DPP4 (IntAct) [PMID 34316702]; DR1 (IntAct) [PMID 32814053]; DSG2 (IntAct) [PMID 34316702]; DSP (IntAct) [PMID 34316702]; DYNC1H1 (IntAct) [PMID 34316702]; E2F2 (BIND/BioGRID/HPRD) [PMID 12411495]; E2F3 (BIND/BioGRID/HPRD) [PMID 12411495]; E2F4 (BioGRID) [PMID 12411495]; E2F6 (IntAct/BioGRID/HPRD) [PMID 11171983, 12411495, 22325352, 24981860, 26186194, 27705803 and 2 more]; EAF1 (IntAct/BioGRID) [PMID 32296183]; EBNA1BP2 (IntAct) [PMID 34316702]; EDIL3 (IntAct) [PMID 34316702]; EED (BioGRID) [PMID 24457600]; EHD2 (IntAct) [PMID 34316702]; EIF2S3B (IntAct) [PMID 34316702]; EIF3B (IntAct) [PMID 34316702]; EIF4A3 (IntAct) [PMID 34316702]; EIF4G1 (IntAct) [PMID 34316702].
RYBP interacts with EIF4G3 (IntAct) [PMID 34316702]; EIF5A (IntAct) [PMID 34316702]; ELAVL1 (BioGRID) [PMID 19322201]; ELAVL4 (IntAct) [PMID 32814053]; ELF2 (IntAct) [PMID 34316702]; ELOB (IntAct/BioGRID) [PMID 34316702]; EN1 (IntAct/BioGRID) [PMID 35140242]; ENO2 (IntAct) [PMID 34316702]; EP300 (DIP) [PMID 25519132]; EPB41L2 (IntAct) [PMID 34316702]; EPHA2 (IntAct) [PMID 34316702]; EPN1 (IntAct) [PMID 34316702]; EPRS1 (IntAct) [PMID 34316702]; ERC1 (IntAct) [PMID 34316702]; ERG (IntAct/BioGRID) [PMID 35140242]; ESR2 (BioGRID) [PMID 29509190]; ETFB (IntAct/BioGRID) [PMID 34316702]; EZH2 (BioGRID) [PMID 27634302]; F8 (IntAct/BioGRID) [PMID 32814053, 34316702]; FADD (BioGRID/HPRD) [PMID 11395500]; FAM184A (IntAct/BioGRID) [PMID 34316702]; FAM186A (IntAct) [PMID 34316702]; FANK1 (BioGRID) [PMID 27060496]; FAR1 (IntAct/BioGRID) [PMID 34316702]; FARSA (IntAct) [PMID 34316702].
RYBP interacts with FASN (IntAct) [PMID 34316702]; FBL (IntAct) [PMID 34316702]; FBRS (IntAct/DIP/BioGRID) [PMID 22325352, 24981860, 25519132, 26186194, 27705803, 28514442 and 2 more]; FBRSL1 (IntAct/BioGRID) [PMID 22325352, 26186194, 27705803, 28514442, 33961781]; FEV (IntAct/BioGRID) [PMID 35140242]; FHL3 (BioGRID) [PMID 30217970]; FLG2 (IntAct) [PMID 34316702]; FLNA (IntAct) [PMID 32814053]; FLNC (IntAct) [PMID 34316702]; FMNL2 (IntAct) [PMID 34316702]; FMNL3 (IntAct) [PMID 34316702]; FMR1 (IntAct) [PMID 31413325]; FN1 (IntAct) [PMID 34316702]; FOXL1 (IntAct/BioGRID) [PMID 35140242]; FOXP1 (IntAct) [PMID 34316702]; FTSJ3 (IntAct/BioGRID) [PMID 34316702]; FUS (IntAct) [PMID 32814053, 34316702]; FUT8 (IntAct) [PMID 34316702]; FXR2 (IntAct) [PMID 34316702]; G3BP1 (IntAct) [PMID 34316702]; G3BP2 (IntAct) [PMID 34316702]; GABPB1 (BioGRID/HPRD) [PMID 11953439]; GABPB2 (BioGRID) [PMID 11953439]; GARRE1 (IntAct) [PMID 34316702]; GATA2 (IntAct/BioGRID) [PMID 35140242].
RYBP interacts with GATA3 (IntAct/BioGRID) [PMID 35140242]; GBP6 (IntAct/BioGRID) [PMID 34316702]; GCN1 (IntAct) [PMID 34316702]; GFAP (IntAct) [PMID 32814053]; GIPC1 (IntAct) [PMID 32814053]; GLUD1 (IntAct) [PMID 34316702]; GNB1 (IntAct/BioGRID) [PMID 34316702]; GNL3 (IntAct) [PMID 34316702]; GPC5 (IntAct) [PMID 32814053]; GPC6 (IntAct) [PMID 34316702]; GPX1 (IntAct) [PMID 34316702]; GRN (IntAct) [PMID 32814053]; GRWD1 (IntAct) [PMID 34316702]; GTF2B (IntAct) [PMID 32814053]; GTF2F2 (IntAct) [PMID 34316702]; GTF2I (IntAct) [PMID 34316702]; GTF3C3 (IntAct) [PMID 32814053]; GTPBP4 (IntAct) [PMID 34316702]; H2AC11 (IntAct) [PMID 17070805]; H2AC13 (IntAct) [PMID 17070805]; H2AC15 (IntAct) [PMID 17070805]; H2AC16 (IntAct) [PMID 17070805]; H2AC17 (IntAct) [PMID 17070805]; H2AC4 (IntAct) [PMID 34316702]; H2AC8 (IntAct) [PMID 34316702].
RYBP interacts with H2AZ1 (BioGRID) [PMID 35271311]; H2BC10 (IntAct) [PMID 34316702]; H2BC4 (IntAct) [PMID 34316702]; H2BC6 (IntAct) [PMID 34316702]; H2BC7 (IntAct) [PMID 34316702]; H2BC8 (IntAct) [PMID 34316702]; H3-5 (IntAct) [PMID 34316702]; H4C1 (BioGRID) [PMID 30804502]; H4C11 (BioGRID) [PMID 30804502]; H4C12 (BioGRID) [PMID 30804502]; H4C13 (BioGRID) [PMID 30804502]; H4C14 (BioGRID) [PMID 30804502]; H4C15 (BioGRID) [PMID 30804502]; H4C16 (BioGRID) [PMID 30804502]; H4C2 (BioGRID) [PMID 30804502]; H4C3 (BioGRID) [PMID 30804502]; H4C4 (BioGRID) [PMID 30804502]; H4C5 (BioGRID) [PMID 30804502]; H4C6 (BioGRID) [PMID 30804502]; H4C8 (BioGRID) [PMID 30804502]; H4C9 (BioGRID) [PMID 30804502]; HAUS7 (BioGRID) [PMID 33961781]; HDAC1 (IntAct/BioGRID) [PMID 28514442]; HDGFL2 (IntAct) [PMID 34316702]; HERC2 (IntAct/BioGRID) [PMID 26186194, 34316702].
RYBP interacts with HIBADH (IntAct/BioGRID) [PMID 34316702]; HIRIP3 (IntAct) [PMID 34316702]; HK1 (IntAct) [PMID 34316702]; HLA-A (IntAct) [PMID 34316702]; HLA-H (IntAct) [PMID 34316702]; HLTF (IntAct) [PMID 34316702]; HMG20B (IntAct) [PMID 34316702]; HMGB1 (IntAct) [PMID 34316702]; HNF1B (IntAct/BioGRID) [PMID 35140242]; HNRNPK (BioGRID) [PMID 29220657]; HNRNPL (IntAct) [PMID 34316702]; HNRNPUL2 (IntAct) [PMID 34316702]; HP1BP3 (IntAct) [PMID 34316702]; HRNR (IntAct) [PMID 34316702]; HSPA8 (BioGRID) [PMID 35831314]; HSPB1 (IntAct/BioGRID) [PMID 25277244]; HTRA2 (IntAct) [PMID 32814053]; HTT (IntAct) [PMID 32814053]; IFI16 (IntAct) [PMID 34316702]; IFT20 (IntAct/BioGRID) [PMID 34316702]; IGF2BP2 (IntAct) [PMID 34316702]; IGHG1 (IntAct) [PMID 34316702]; IGKV1-16 (IntAct) [PMID 34316702]; IGKV1-33 (IntAct) [PMID 34316702]; INTS1 (IntAct) [PMID 34316702].
RYBP interacts with INTS6 (IntAct) [PMID 34316702]; INTS6L (IntAct) [PMID 34316702]; IPO7 (IntAct) [PMID 34316702]; IQGAP1 (IntAct) [PMID 34316702]; ITPR3 (IntAct) [PMID 34316702]; JAKMIP3 (IntAct/BioGRID) [PMID 34316702]; KCNH2 (BioGRID) [PMID 34316702]; KCTD3 (IntAct/BioGRID) [PMID 34316702]; KDM2B (IntAct/BioGRID) [PMID 22325352, 23395003, 24981860, 26186194, 27705803, 28514442 and 2 more]; KIAA0753 (IntAct) [PMID 34316702]; KIF1B (IntAct) [PMID 32814053]; KIF1C (IntAct) [PMID 34316702]; KIF20A (BioGRID) [PMID 34133714]; KIF23 (IntAct) [PMID 34316702]; KIRREL1 (IntAct) [PMID 34316702]; KLF12 (IntAct/BioGRID) [PMID 35140242]; KLF15 (IntAct/BioGRID) [PMID 35140242]; KLF3 (IntAct/BioGRID) [PMID 35140242]; KLF5 (IntAct/BioGRID) [PMID 35140242]; KPNA2 (IntAct) [PMID 34316702]; KPNA4 (BioGRID) [PMID 33945888]; KPNB1 (IntAct) [PMID 34316702]; KRAS (IntAct) [PMID 34316702]; KRT15 (IntAct) [PMID 34316702]; KRT16 (IntAct) [PMID 34316702].
RYBP interacts with KRT17 (IntAct) [PMID 34316702]; KRT7 (IntAct) [PMID 34316702]; KRT77 (IntAct) [PMID 34316702]; KRT78 (IntAct) [PMID 34316702]; KTN1 (IntAct) [PMID 34316702]; L3MBTL2 (IntAct/BioGRID) [PMID 22325352, 24981860, 26186194, 27705803, 28514442, 33961781]; LARP1 (IntAct) [PMID 34316702]; LARP4 (IntAct) [PMID 34316702]; LCA5L (IntAct) [PMID 34316702]; LDHB (IntAct) [PMID 34316702]; LEMD2 (IntAct) [PMID 34316702]; LEMD3 (IntAct) [PMID 34316702]; LMNA (IntAct) [PMID 32814053]; LNPEP (IntAct) [PMID 34316702]; LRRCC1 (IntAct) [PMID 34316702]; LRRFIP1 (IntAct) [PMID 34316702]; LSM12 (IntAct) [PMID 34316702]; LSM14A (IntAct/BioGRID) [PMID 34316702]; LSM14B (IntAct) [PMID 34316702]; LTV1 (IntAct) [PMID 34316702]; LUC7L3 (IntAct) [PMID 34316702]; LYAR (IntAct) [PMID 34316702]; MAGED1 (IntAct) [PMID 34316702]; MAGI3 (IntAct) [PMID 34316702]; MAN2A1 (IntAct) [PMID 34316702].
RYBP interacts with MAP1B (IntAct) [PMID 34316702]; MAP4 (IntAct) [PMID 34316702]; MAP4K4 (IntAct) [PMID 34316702]; MAP7D1 (IntAct) [PMID 34316702]; MAPK8IP2 (IntAct/BioGRID) [PMID 25814554]; MAPRE1 (IntAct) [PMID 34316702]; MARCKS (IntAct) [PMID 34316702]; MARK2 (IntAct) [PMID 34316702]; MARK3 (IntAct) [PMID 34316702]; MAT2A (IntAct) [PMID 32814053]; MATR3 (IntAct) [PMID 34316702]; MAX (IntAct/BioGRID) [PMID 27705803, 29028833, 33961781]; MCM3 (IntAct) [PMID 34316702]; MDM2 (IntAct/BioGRID) [PMID 19098711]; MFGE8 (IntAct) [PMID 34316702]; MGA (IntAct/BioGRID) [PMID 22325352, 24981860, 26186194, 27705803, 28514442, 33961781 and 1 more]; MGAT1 (IntAct) [PMID 34316702]; MIB1 (IntAct) [PMID 34316702]; MICAL2 (IntAct) [PMID 34316702]; MKI67 (IntAct/BioGRID) [PMID 34316702]; MLF2 (IntAct/BioGRID) [PMID 34316702]; MLLT1 (IntAct/BioGRID) [PMID 28514442, 33961781]; MMP14 (IntAct) [PMID 34316702]; MOGS (IntAct) [PMID 34316702]; MORC4 (IntAct/BioGRID) [PMID 26186194, 28514442, 33961781].
RYBP interacts with MOV10 (IntAct) [PMID 34316702]; MOXD1 (IntAct) [PMID 34316702]; MRPL53 (BioGRID) [PMID 33961781]; MRPS2 (IntAct/BioGRID) [PMID 34316702]; MRPS26 (IntAct) [PMID 34316702]; MRPS34 (IntAct) [PMID 34316702]; MSH6 (IntAct) [PMID 34316702]; MSN (IntAct) [PMID 34316702]; MTCH2 (IntAct/BioGRID) [PMID 34316702]; MTHFD1 (IntAct) [PMID 34316702]; MXD1 (BioGRID) [PMID 29028833]; MYADM (IntAct) [PMID 34316702]; MYBBP1A (IntAct/BioGRID) [PMID 34316702]; MYO9B (IntAct) [PMID 34316702]; MYOF (IntAct/BioGRID) [PMID 34316702]; NAP1L4 (IntAct) [PMID 34316702]; NCBP1 (IntAct) [PMID 34316702]; NDRG1 (IntAct) [PMID 32814053]; NDUFA10 (IntAct) [PMID 34316702]; NDUFA9 (IntAct) [PMID 34316702]; NDUFB10 (IntAct) [PMID 34316702]; NDUFS1 (IntAct) [PMID 34316702]; NEFL (IntAct) [PMID 32814053]; NEURL4 (IntAct/BioGRID) [PMID 34316702]; NF2 (IntAct) [PMID 32814053, 34316702].
RYBP interacts with NFATC3 (IntAct) [PMID 34316702]; NFATC4 (IntAct) [PMID 34316702]; NFIA (IntAct) [PMID 34316702]; NFIX (IntAct/BioGRID) [PMID 35140242]; NIPSNAP2 (IntAct) [PMID 34316702]; NKRF (IntAct) [PMID 34316702]; NMI (BioGRID) [PMID 30217970]; NOD1 (IntAct) [PMID 34316702]; NOS1AP (IntAct/BioGRID) [PMID 25814554]; NRK (IntAct) [PMID 34316702]; NTPCR (IntAct) [PMID 34316702]; NUP93 (IntAct) [PMID 34316702]; OAT (IntAct) [PMID 34316702]; OSBP (IntAct/BioGRID) [PMID 34316702]; OSBPL8 (IntAct) [PMID 34316702]; P4HA2 (IntAct) [PMID 34316702]; PA2G4 (IntAct) [PMID 34316702]; PABPC1L2A (IntAct) [PMID 34316702]; PABPC1L2B (IntAct) [PMID 34316702]; PAG1 (IntAct) [PMID 34316702]; PAK1 (BioGRID) [PMID 33961781]; PARN (BioGRID) [PMID 33961781]; PARP1 (BioGRID) [PMID 35271311]; PARP4 (IntAct) [PMID 34316702]; PAX6 (IntAct/BioGRID) [PMID 35140242].
RYBP interacts with PAX7 (IntAct/BioGRID) [PMID 35140242]; PCDHGA12 (IntAct) [PMID 34316702]; PCGF1 (IntAct/BioGRID) [PMID 16943429, 22325352, 24981860, 26186194, 26687479, 27505670 and 3 more]; PCGF2 (IntAct/BioGRID) [PMID 22325352, 24981860, 26186194, 27705803, 28514442, 33961781]; PCGF3 (IntAct/DIP/BioGRID) [PMID 22325352, 24981860, 25519132, 26186194, 27705803, 28514442 and 2 more]; PCGF5 (IntAct/DIP/BioGRID) [PMID 22325352, 24981860, 25519132, 26186194, 27705803, 28514442 and 2 more]; PCGF6 (IntAct/DIP/BioGRID) [PMID 22325352, 24981860, 25519132, 26186194, 27705803, 28514442 and 2 more]; PCNT (IntAct) [PMID 34316702]; PDCD6IP (IntAct/BioGRID) [PMID 34316702]; PDE4DIP (IntAct) [PMID 34316702]; PDLIM7 (IntAct) [PMID 34316702]; PES1 (IntAct/BioGRID) [PMID 34316702]; PEX1 (IntAct) [PMID 32814053]; PFKL (IntAct) [PMID 34316702]; PFKM (IntAct) [PMID 34316702]; PFKP (IntAct) [PMID 34316702]; PHC1 (BioGRID) [PMID 24981860]; PHC2 (BioGRID) [PMID 24981860]; PHC3 (BioGRID) [PMID 24981860]; PIBF1 (IntAct/BioGRID) [PMID 34316702]; PIPSL (IntAct) [PMID 34316702]; PKM (IntAct) [PMID 32814053]; PLAU (IntAct) [PMID 34316702]; PLCB3 (BioGRID) [PMID 33961781]; PLEKHO1 (IntAct) [PMID 34316702].
RYBP interacts with PLOD1 (IntAct/BioGRID) [PMID 34316702]; PNO1 (IntAct) [PMID 34316702]; PNPLA6 (IntAct) [PMID 34316702]; POC1B (IntAct/BioGRID) [PMID 34316702]; POLR1B (IntAct) [PMID 34316702]; POLR1C (IntAct/BioGRID) [PMID 34316702]; POLR1D (IntAct/BioGRID) [PMID 34316702]; POLR2E (IntAct/BioGRID) [PMID 34316702]; POLR2F (IntAct/BioGRID) [PMID 34316702]; POLR2H (IntAct/BioGRID) [PMID 34316702]; POLR2K (IntAct/BioGRID) [PMID 34316702]; POLR2L (IntAct/BioGRID) [PMID 34316702]; POLR3A (IntAct/BioGRID) [PMID 34316702]; POLR3B (IntAct/BioGRID) [PMID 34316702]; POLR3C (IntAct/BioGRID) [PMID 34316702]; POLR3D (IntAct/BioGRID) [PMID 34316702]; POLR3E (IntAct) [PMID 34316702]; POLR3F (IntAct/BioGRID) [PMID 34316702]; POLR3G (IntAct/BioGRID) [PMID 34316702]; POLR3GL (IntAct/BioGRID) [PMID 34316702]; POLR3H (IntAct/BioGRID) [PMID 34316702]; POLR3K (IntAct/BioGRID) [PMID 34316702]; PON1 (IntAct/BioGRID) [PMID 34316702]; POU3F3 (IntAct) [PMID 34316702]; PPAN (IntAct) [PMID 34316702].
RYBP interacts with PPFIBP1 (IntAct) [PMID 34316702]; PPP1R12A (BioGRID) [PMID 33961781]; PPP1R12C (IntAct) [PMID 34316702]; PPP6R1 (IntAct) [PMID 34316702]; PRDX4 (IntAct) [PMID 34316702]; PRDX6 (IntAct) [PMID 34316702]; PRKACA (IntAct) [PMID 34316702]; PRKDC (IntAct) [PMID 34316702]; PRKN (IntAct) [PMID 32814053]; PRNP (IntAct) [PMID 34316702]; PRPF19 (IntAct) [PMID 34316702]; PRPF6 (BioGRID) [PMID 34133714]; PRPF8 (IntAct) [PMID 34316702]; PRRC2A (IntAct) [PMID 34316702]; PRRC2C (IntAct) [PMID 34316702]; PSEN1 (IntAct) [PMID 32814053]; PSEN2 (IntAct) [PMID 32814053]; PSMB1 (IntAct/BioGRID) [PMID 32296183]; PSMC1 (IntAct) [PMID 34316702]; PSMC2 (IntAct) [PMID 34316702]; PSMC3 (IntAct) [PMID 34316702]; PSMC5 (IntAct) [PMID 34316702]; PSMC6 (IntAct) [PMID 34316702]; PSMD3 (IntAct) [PMID 34316702]; PTCD1 (IntAct/BioGRID) [PMID 34316702].
RYBP interacts with PTEN (IntAct/BioGRID) [PMID 21653829]; PTGER2 (BioGRID) [PMID 34316702]; PUF60 (IntAct) [PMID 34316702]; PUS7 (BioGRID) [PMID 33961781]; PYGM (BioGRID) [PMID 33961781]; QPCTL (IntAct) [PMID 34316702]; RAB14 (IntAct) [PMID 34316702]; RAB15 (IntAct/BioGRID) [PMID 34316702]; RAB1A (IntAct) [PMID 34316702]; RAB1B (IntAct) [PMID 34316702]; RAB2A (IntAct) [PMID 34316702]; RAB34 (IntAct) [PMID 34316702]; RAB5C (IntAct) [PMID 34316702]; RAB8A (IntAct) [PMID 34316702]; RABL6 (IntAct/BioGRID) [PMID 34316702]; RACGAP1 (IntAct) [PMID 34316702]; RALA (IntAct/BioGRID) [PMID 34316702]; RALY (IntAct) [PMID 34316702]; RAP1A (IntAct/BioGRID) [PMID 34316702]; RARS1 (IntAct/BioGRID) [PMID 34316702]; RB1CC1 (IntAct/BioGRID) [PMID 34316702]; RBBP4 (IntAct/BioGRID) [PMID 30217970, 34316702]; RBM14 (IntAct/DIP) [PMID 25519132, 34316702]; RBM25 (IntAct/BioGRID) [PMID 34316702]; RBMS1 (IntAct) [PMID 34316702].
RYBP interacts with RCN2 (IntAct) [PMID 34316702]; RECQL (IntAct) [PMID 34316702]; RERE (DIP) [PMID 25519132]; RFC2 (IntAct) [PMID 34316702]; RFC3 (IntAct) [PMID 34316702]; RFC4 (IntAct) [PMID 34316702]; RING1 (IntAct/DIP/BioGRID/HPRD) [PMID 10369680, 16189514, 16943429, 17070805, 22325352, 24981860 and 12 more]; RIOK2 (IntAct) [PMID 34316702]; RIOX2 (IntAct) [PMID 34316702]; RNF11 (IntAct) [PMID 32814053]; RNF2 (IntAct/DIP/BioGRID/HPRD) [PMID 10369680, 16943429, 20696397, 22325352, 24457600, 24981860 and 10 more]; RNF20 (IntAct) [PMID 34316702]; RNF8 (BioGRID) [PMID 29320735]; ROCK2 (BioGRID) [PMID 33961781]; RP2 (IntAct) [PMID 34316702]; RPL32 (IntAct) [PMID 34316702]; RPL38 (IntAct) [PMID 34316702]; RPL39P5 (IntAct) [PMID 34316702]; RPN2 (IntAct) [PMID 34316702]; RPS10P5 (IntAct) [PMID 34316702]; RPS12 (IntAct) [PMID 34316702]; RPS26P11 (IntAct) [PMID 34316702]; RRAS (IntAct/BioGRID) [PMID 34316702]; RRAS2 (IntAct) [PMID 34316702]; RRBP1 (IntAct) [PMID 34316702].
RYBP interacts with RSL1D1 (IntAct) [PMID 34316702]; RTCB (IntAct) [PMID 34316702]; RTL8C (IntAct) [PMID 34316702]; RTRAF (IntAct) [PMID 34316702]; RUNX2 (IntAct) [PMID 34316702]; RUNX3 (IntAct) [PMID 34316702]; S100A10 (IntAct) [PMID 34316702]; SAR1A (IntAct) [PMID 34316702]; SAT2 (IntAct/BioGRID) [PMID 24981860]; SCAP (IntAct) [PMID 34316702]; SCCPDH (IntAct) [PMID 34316702]; SCML2 (BioGRID) [PMID 35831314]; SCRIB (IntAct/BioGRID) [PMID 34316702]; SCYL2 (IntAct/BioGRID) [PMID 34316702]; SEC11A (IntAct) [PMID 34316702]; SEC61A1 (IntAct) [PMID 34316702]; SEPTIN5 (IntAct) [PMID 32814053]; SERPINB12 (IntAct) [PMID 34316702]; SERPINC1 (IntAct) [PMID 34316702]; SF3B3 (IntAct) [PMID 34316702]; SFN (IntAct) [PMID 34316702]; SFXN1 (IntAct/BioGRID) [PMID 34316702]; SFXN3 (IntAct) [PMID 34316702]; SGPL1 (IntAct) [PMID 34316702]; SH3BGRL3 (IntAct) [PMID 34316702].
RYBP interacts with SHKBP1 (IntAct/BioGRID) [PMID 34316702]; SKP1 (IntAct/BioGRID) [PMID 22325352, 24981860, 27705803, 35831314]; SLC16A1 (IntAct) [PMID 34316702]; SLC16A3 (IntAct) [PMID 34316702]; SLC1A5 (IntAct) [PMID 34316702]; SLC25A1 (IntAct) [PMID 34316702]; SLC25A11 (IntAct) [PMID 34316702]; SLC25A12 (IntAct) [PMID 34316702]; SLC25A13 (IntAct) [PMID 34316702]; SLC25A22 (IntAct) [PMID 34316702]; SLC25A4 (IntAct) [PMID 34316702]; SLC25A6 (IntAct/BioGRID) [PMID 34316702]; SLC3A2 (IntAct/BioGRID) [PMID 34316702]; SLFN5 (IntAct) [PMID 34316702]; SMARCA1 (IntAct/BioGRID) [PMID 34316702]; SMARCA4 (IntAct) [PMID 34316702]; SMARCAL1 (IntAct) [PMID 34316702]; SMARCC2 (IntAct) [PMID 34316702]; SMC4 (IntAct) [PMID 34316702]; SNCA (IntAct) [PMID 32814053]; SNCB (IntAct) [PMID 32814053]; SNRPA1 (IntAct) [PMID 34316702]; SNRPD2 (IntAct) [PMID 34316702]; SNW1 (IntAct) [PMID 34316702]; SNX18 (IntAct) [PMID 34316702].
RYBP interacts with SOCS2 (BioGRID) [PMID 20543098]; SOD1 (IntAct) [PMID 32814053]; SP7 (IntAct/BioGRID) [PMID 35140242]; SPARC (IntAct) [PMID 34316702]; SPRED1 (IntAct) [PMID 32814053]; SPTBN4 (IntAct) [PMID 34316702]; SPTBN5 (IntAct) [PMID 34316702]; SPTLC1 (IntAct) [PMID 34316702]; SQOR (IntAct/BioGRID) [PMID 34316702]; SREBF1 (IntAct) [PMID 34316702]; SRP68 (IntAct) [PMID 34316702]; SRP9 (IntAct) [PMID 32814053]; SRPK1 (IntAct) [PMID 34316702]; SRPK2 (IntAct) [PMID 34316702]; SRPRB (IntAct/BioGRID) [PMID 34316702]; SRRT (IntAct) [PMID 34316702]; SRSF11 (IntAct) [PMID 34316702]; SRSF5 (IntAct) [PMID 34316702]; SRSF9 (IntAct) [PMID 34316702]; SSB (IntAct) [PMID 34316702]; SSR3 (IntAct) [PMID 34316702]; SSX2IP (IntAct) [PMID 34316702]; ST7 (IntAct) [PMID 34316702]; STAU2 (IntAct) [PMID 34316702]; STK25 (BioGRID) [PMID 33961781].
RYBP interacts with SUN2 (IntAct) [PMID 34316702]; SYNE1 (IntAct) [PMID 34316702]; TAOK2 (IntAct) [PMID 34316702]; TAOK3 (IntAct) [PMID 34316702]; TARDBP (IntAct) [PMID 32814053]; TBC1D10B (IntAct) [PMID 34316702]; TBC1D31 (IntAct) [PMID 34316702]; TBL2 (IntAct) [PMID 34316702]; TBXT (IntAct/BioGRID) [PMID 35140242]; TCP1 (IntAct) [PMID 34316702]; TDP1 (IntAct) [PMID 32814053]; TEAD1 (IntAct) [PMID 34316702]; TECR (IntAct) [PMID 34316702]; TFB2M (IntAct) [PMID 34316702]; TFDP1 (IntAct/BioGRID) [PMID 22325352, 26186194, 27705803, 28514442, 33961781]; TFDP2 (IntAct/BioGRID) [PMID 28514442]; TFRC (IntAct) [PMID 34316702]; TGM2 (IntAct) [PMID 32814053]; THBS1 (IntAct) [PMID 34316702]; TIMM13 (IntAct) [PMID 34316702]; TLE3 (DIP) [PMID 25519132]; TLR9 (IntAct) [PMID 34316702]; TNRC6A (IntAct) [PMID 34316702]; TOMM7 (IntAct) [PMID 34316702]; TOP2B (IntAct) [PMID 34316702].
RYBP interacts with TP53 (IntAct/BioGRID) [PMID 19098711, 34316702]; TPR (IntAct/BioGRID) [PMID 34316702]; TRA2B (IntAct) [PMID 34316702]; TRIM21 (IntAct/BioGRID) [PMID 34316702]; TRIM25 (IntAct/BioGRID) [PMID 29117863, 34316702]; TRIM27 (IntAct) [PMID 34316702]; TRIM56 (IntAct) [PMID 34316702]; TRIP11 (IntAct) [PMID 34316702]; TTC39C (IntAct/BioGRID) [PMID 34316702]; TUBAL3 (IntAct) [PMID 34316702]; TUBB2A (IntAct) [PMID 34316702]; TUBB3 (IntAct) [PMID 34316702]; TUBB6 (IntAct) [PMID 34316702]; TUBG1 (IntAct/BioGRID) [PMID 24981860]; TWF2 (IntAct) [PMID 34316702]; TWNK (IntAct) [PMID 34316702]; TXN (IntAct) [PMID 34316702]; UBAP2L (IntAct/BioGRID) [PMID 34316702, 35831314]; UBB (IntAct) [PMID 32814053]; UBC (IntAct/BioGRID) [PMID 17070805, 29320735]; UBE2I (BioGRID) [PMID 34133714]; UBE3A (BioGRID) [PMID 30040487]; UMPS (IntAct) [PMID 34316702]; UPF1 (IntAct) [PMID 34316702]; UQCR10 (IntAct) [PMID 34316702].
RYBP interacts with UQCRC2 (IntAct/BioGRID) [PMID 34316702]; USP7 (IntAct/BioGRID) [PMID 22325352, 26186194, 28514442, 33961781]; VAMP3 (IntAct) [PMID 34316702]; VAPA (IntAct/BioGRID) [PMID 34316702]; VAPB (IntAct) [PMID 34316702]; VASP (IntAct) [PMID 34316702]; VDAC3 (IntAct) [PMID 34316702]; VPS4A (IntAct) [PMID 34316702]; VRK1 (IntAct/BioGRID) [PMID 33961781, 34316702]; WDR5 (IntAct/DIP/BioGRID) [PMID 22325352, 25519132, 26186194, 27705803, 28514442, 33961781 and 1 more]; WDR7 (IntAct) [PMID 34316702]; XAGE1A (IntAct/BioGRID) [PMID 32296183]; XAGE1B (IntAct/BioGRID) [PMID 32296183]; XIAP (IntAct) [PMID 34316702]; XPOT (IntAct) [PMID 34316702]; YAF2 (IntAct/DIP/BioGRID) [PMID 24981860, 25519132, 28514442, 33961781]; YWHAE (IntAct) [PMID 34316702]; YY1 (BioGRID/HPRD) [PMID 10369680, 11953439]; ZFP42 (BioGRID) [PMID 21530438]; ZNF148 (IntAct) [PMID 34316702]; ZNF207 (IntAct/BioGRID) [PMID 34316702]; ZNF608 (DIP) [PMID 25519132]; ZNF609 (DIP) [PMID 25519132]; ZRANB1 (BioGRID) [PMID 35944360]; ZSCAN1 (BioGRID) [PMID 33961781].
RYBP is in a complex with BCOR (IntAct/CORUM) [PMID 14681455, 16943429, 22325352, 27568929, 33202645, 34680880]; BCORL1 (IntAct) [PMID 14681455, 22325352, 27568929, 33202645, 34680880]; BMI1 (IntAct) [PMID 14681455, 22325352, 33202645]; HSPA8 (CORUM) [PMID 16943429]; KDM2B (IntAct/CORUM) [PMID 14681455, 16943429, 22325352, 27568929, 33202645, 34680880]; PCGF1 (IntAct/CORUM) [PMID 14681455, 16943429, 22325352, 27568929, 33202645, 34680880]; PCGF2 (IntAct) [PMID 14681455, 22325352, 33202645]; RING1 (IntAct/CORUM) [PMID 14681455, 16943429, 22325352, 27568929, 33202645, 34680880]; RNF2 (IntAct/CORUM) [PMID 14681455, 16943429, 22325352, 27568929, 33202645, 34680880]; SKP1 (IntAct/CORUM) [PMID 14681455, 16943429, 22325352, 27568929, 33202645, 34680880].